# cellular response to parathyroid hormone stimulus

Organism: Bos taurus
Source: Gene Ontology annotations
Aspect: biological process
Evidence codes: IEA electronic annotation; ISS sequence or structural similarity

Any process that results in a change in state or activity of a cell (in terms of movement, secretion, enzyme production, gene expression, etc.) as a result of a parathyroid hormone stimulus.

Genes annotated directly (2):
- SOST (sclerostin): involved in, IEA
- MEF2C (myocyte enhancer factor 2C): involved in, ISS

Identifier: GO:0071374
Parent terms: is a cellular response to hormone stimulus; is a response to parathyroid hormone
